# lipid kinase activity

Organism: Rattus norvegicus
Source: Gene Ontology annotations
Aspect: molecular function
Evidence codes: IBA biological aspect of ancestor; IEA electronic annotation; ISO sequence orthology

Catalysis of the phosphorylation of a simple or complex lipid.

Genes annotated directly (4):
- Agk (acylglycerol kinase): enables, ISO
- Dgkz (diacylglycerol kinase zeta): enables, ISO
- Cerkl (CERK like autophagy regulator): enables, IBA
- Pik3c2b (phosphatidylinositol-4-phosphate 3-kinase, catalytic subunit type 2 beta): enables, IEA; ISO

Further genes annotated to more specific terms (35):
- Atm (ATM serine/threonine kinase)
- Cerk (ceramide kinase)
- Dgka (diacylglycerol kinase, alpha)
- Dgkb (diacylglycerol kinase, beta)
- Dgkd (diacylglycerol kinase, delta)
- Dgke (diacylglycerol kinase epsilon)
- Dgkg (diacylglycerol kinase, gamma)
- Dgkh (diacylglycerol kinase, eta)
- Dgki (diacylglycerol kinase, iota)
- Dgkk (diacylglycerol kinase kappa)
- Dgkq (diacylglycerol kinase, theta)
- Ipmk (inositol polyphosphate multikinase)
- Pi4k2a (phosphatidylinositol 4-kinase type 2 alpha)
- Pi4k2b (phosphatidylinositol 4-kinase type 2 beta)
- Pi4ka (phosphatidylinositol 4-kinase alpha)
- Pi4kb (phosphatidylinositol 4-kinase beta)
- Pik3c2a (phosphatidylinositol-4-phosphate 3-kinase, catalytic subunit type 2 alpha)
- Pik3c2g (phosphatidylinositol-4-phosphate 3-kinase, catalytic subunit type 2 gamma)
- Pik3c3 (phosphatidylinositol 3-kinase, catalytic subunit type 3)
- Pik3ca (phosphatidylinositol-4,5-bisphosphate 3-kinase, catalytic subunit alpha)
- Pik3cb (phosphatidylinositol-4,5-bisphosphate 3-kinase, catalytic subunit beta)
- Pik3cd (phosphatidylinositol-4,5-bisphosphate 3-kinase, catalytic subunit delta)
- Pik3cg (phosphatidylinositol-4,5-bisphosphate 3-kinase, catalytic subunit gamma)
- Pik3r1 (phosphoinositide-3-kinase regulatory subunit 1)
- Pik3r6 (phosphoinositide-3-kinase, regulatory subunit 6)
- Pikfyve (phosphoinositide kinase, FYVE-type zinc finger containing)
- Pip4k2a (phosphatidylinositol-5-phosphate 4-kinase type 2 alpha)
- Pip4k2b (phosphatidylinositol-5-phosphate 4-kinase type 2 beta)
- Pip4k2c (phosphatidylinositol-5-phosphate 4-kinase type 2 gamma)
- Pip5k1a (phosphatidylinositol-4-phosphate 5-kinase, type 1, alpha)
- Pip5k1b (phosphatidylinositol-4-phosphate 5-kinase type 1 beta)
- Pip5k1c (phosphatidylinositol-4-phosphate 5-kinase type 1 gamma)
- Pip5kl1 (phosphatidylinositol-4-phosphate 5-kinase-like 1)
- Sphk1 (sphingosine kinase 1)
- Sphk2 (sphingosine kinase 2)

Identifier: GO:0001727
Parent terms: is a kinase activity
Child terms with annotated genes: ceramide kinase activity (2); ATP-dependent diacylglycerol kinase activity (11); sphingosine kinase activity (2); phosphatidylinositol kinase activity (24)
